Organism: Mus musculus
Source: singleCellBase
Tissue: Ear

Markers, PMID 32351546 (1):
- Adgre1 (adhesion G protein-coupled receptor E1)

Cell type: Macrophages, Ear
Papers: Single-Cell Transcriptomes Reveal a Complex Cellular Landscapein the Middle Ear and Differential Capacities for Acute Responseto Infection
